# tissue morphogenesis

Organism: Gallus gallus
Source: Gene Ontology annotations
Aspect: biological process
Evidence codes: IEA electronic annotation; IMP mutant phenotype

The process in which the anatomical structures of a tissue are generated and organized.

Genes annotated directly (2):
- DCHS1 (dachsous cadherin-related 1): involved in, IEA
- NRP1 (neuropilin 1): involved in, IMP (occurs in superior colliculus) PMID:25183873

Further genes annotated to more specific terms (207):
A0A8V0XN14, A0A8V0XTP1, A0A8V0Z5C8, A0A8V0ZI40, A0A8V0ZUU8, A0A8V1A7R6, A0A8V1A8U0, ACTA2, ACVR2A, ACVR2B, ADAM17, ADAMTS5, AHDC1, ALDH1A2, ANKRD1, ARHGAP12, ARHGAP24, ARTN, ASB2, ATVR1, BMP10, BMP2, BMP4, BMP5, BMP7,
BMPR1A, BSG, CCDC103, CCDC39, CCDC40, CDC42, CDH2, CDH7, CER1, COL4A1, COL5A1, CRB2, CTNNA2, CTNNB1, CTSH, CTSZ, DAG1, DEAF1, DLL1, DLL4, DNAAF1, DSP, DVL1, EOMES, ETS2,
FGF1, FGF10, FGF2, FLRT3, FOXN1, GATA3, GATA4, GATA5, GDF2, GDNF, GREB1, GREB1L, GREM1, GRHL3, HAND1, HBEGF, HES1, HEYL, HOXA11, HS3ST3A1, IGF1, IHH, INTU, IRX1, IRX2,
ISL1, ITGA2, ITGA3, ITGA8, ITGB1, ITGB3, KDF1, KDM2B, KDR, KIF26B, KLHL3, KRT10, KRT13, KRT14, KRT17, KRT23, KRT24, KRT40, KRT9, LAMA1, LAMA5, LGR4, LHX1, LIN7C, LOC100857659,
LOC101750972, LOC107049953, LOC121107692, LOC414835, LOC771995, LRP2, MED1, MESP1, MESP2, MPP5, MSGN1, MSN, MTHFD1, MTHFD1L, MYBPC3, MYC, MYH7, MYL2, MYL3, MYLK, MYLK2, MYO9A, NKD1, NKX2-5, NOG,
NOS3, NOTCH1, NOTCH2, NPHP3, NRG1, NRP2, OPHN1, OSR1, PAFAH1B1, PAK1, PAX2, PDCD10, PHACTR4, PITX2, PKD1, PKP2, PLXNB2, PODXL, POU4F1, PRICKLE1, PRKX, PROX1, PTCH1, PTK2, RAB10,
RALA, RBPJ, RCJMB04_12m8, RET, RHOC, RIPK4, RLTPR, RYR2, S1PR1, SALL1, SCRIB, SDC4, SEMA3E, SFRP2, SH3BP1, SHH, SIM1, SIX3, SLC9A3R1, SLIT2, SMO, SOX10, SOX11, SOX8, SOX9,
STC1, TAF10, TBX18, TBX19, TBX2, TBX20, TBX3, TBXT, TCAP, TCF21, TGFB2, TGFB3, TIE1, TIMELESS, TMEM59L, TNC, TNNT2, TOR1A, TRAF3IP1, TRAF6, VANGL2, VASP, VCL, WLS, WNK4,
WNT11, WNT2B, WT1, ZDHHC7, ZFPM1, ZFPM2, ZIC3

Identifier: GO:0048729
Parent terms: is a anatomical structure morphogenesis; part of tissue development
Child terms with annotated genes: morphogenesis of an epithelium (150); optic vesicle morphogenesis (1); ectodermal digestive tract development (1); floor plate morphogenesis (1); mesoderm morphogenesis (22); muscle tissue morphogenesis (31); cartilage morphogenesis (1); Peyer's patch morphogenesis (2); ganglion morphogenesis (4); mesenchyme morphogenesis (21); fibrous ring of heart morphogenesis (1)
